Organism: Homo sapiens
Source: Enrichr library PFOCR Pathways 2023
Set type: genes read from a pathway figure of a published paper
Resource: https://pfocr.wikipathways.org/

Genes (9):
- G6PDX
- HNRNPK (heterogeneous nuclear ribonucleoprotein K)
- PTEN (phosphatase and tensin homolog)
- G6PD (glucose-6-phosphate dehydrogenase)
- BAG3 (BAG cochaperone 3)
- KEAP1 (kelch like ECH associated protein 1)
- PAK4 (p21 (RAC1) activated kinase 4)
- ID1 (inhibitor of DNA binding 1)
- MYC (MYC proto-oncogene, bHLH transcription factor)

Set: PMC7296058 F4
Study: PMC7296058
